# Sleep onset insomnia

Organism: Homo sapiens
Source: Human Phenotype Ontology gene annotations

Difficulty initiating sleep, that is, increased sleep onset latency, refers to the condition where it takes 30 minutes or more to fall asleep.

Genes with this phenotype in their diseases (10):
- CHD8 (chromodomain helicase DNA binding protein 8): intellectual developmental disorder with autism and macrocephaly (OMIM:615032, 11/24)
- CRY1 (cryptochrome circadian regulator 1): delayed sleep phase syndrome (OMIM:614163)
- FBXO11 (F-box protein 11): intellectual developmental disorder with dysmorphic facies and behavioral abnormalities (OMIM:618089, 6/18)
- GNS (glucosamine (N-acetyl)-6-sulfatase): mucopolysaccharidosis type 3D (OMIM:252940, 1/3)
- JKAMP (JNK1/MAPK8 associated membrane protein): neurodevelopmental disorder with seizures and impaired intellectual and language development (OMIM:621533, 1/1)
- KICS2 (KICSTOR subunit 2): autosomal recessive intellectual developmental disorder 83 (OMIM:621100, 1/1)
- KMT5B (lysine methyltransferase 5B): intellectual developmental disorder, autosomal dominant 51 (OMIM:617788, 2/7)
- LRRC7 (leucine rich repeat containing 7): autosomal dominant intellectual developmental disorder 77 (OMIM:621415, 1/1)
- PI4K2A (phosphatidylinositol 4-kinase type 2 alpha): neurodevelopmental disorder with hyperkinetic movements, seizures, and structural brain abnormalities (OMIM:620732, 2/2)
- PRR12 (proline rich 12): neuroocular syndrome 1 (OMIM:619539, 1/3)

Identifier: HP:0031354
Synonyms: Difficulty falling asleep; Early insomnia; Increased sleep latency; Trouble falling asleep
Parent terms: is a Insomnia
